Organism: Homo sapiens
Source: miEAA, miRWalk GO mature

microRNAs (96):
- hsa-miR-215-5p
- hsa-miR-425-5p
- hsa-miR-181a-5p
- hsa-miR-630
- hsa-miR-103a-3p
- hsa-miR-200c-3p
- hsa-miR-130b-3p
- hsa-miR-375-3p
- hsa-miR-520b-3p
- hsa-miR-18a-5p
- hsa-miR-124-3p
- hsa-miR-146a-5p
- hsa-miR-34b-5p
- hsa-miR-1-3p
- hsa-miR-486-5p
- hsa-miR-24-2-5p
- hsa-miR-196b-5p
- hsa-miR-7-5p
- hsa-miR-324-5p
- hsa-miR-96-5p
- hsa-miR-200b-3p
- hsa-miR-101-3p
- hsa-miR-25-3p
- hsa-miR-107
- hsa-miR-153-3p
- hsa-miR-193b-3p
- hsa-miR-26a-5p
- hsa-miR-34b-3p
- hsa-let-7d
- hsa-miR-18a-3p
- hsa-miR-34c-5p
- hsa-let-7a-5p
- hsa-miR-106b-5p
- hsa-miR-29a-3p
- hsa-miR-154-5p
- hsa-miR-132-3p
- hsa-miR-148a-3p
- hsa-miR-145-5p
- hsa-miR-222-3p
- hsa-miR-181c-5p
- hsa-miR-136-5p
- hsa-miR-192-5p
- hsa-miR-31-5p
- hsa-let-7c-5p
- hsa-miR-182-5p
- hsa-miR-128-3p
- hsa-miR-373-3p
- hsa-miR-130a-3p
- hsa-miR-181d-5p
- hsa-miR-30e-5p
- hsa-miR-21-5p
- hsa-miR-143-3p
- hsa-miR-335-5p
- hsa-miR-224-5p
- hsa-miR-20a-5p
- hsa-miR-10a-5p
- hsa-miR-34a-5p
- hsa-miR-92b-3p
- hsa-miR-15a-5p
- hsa-miR-451a
- hsa-miR-181b-5p
- hsa-miR-195-5p
- hsa-miR-15b-5p
- hsa-miR-193a-3p
- hsa-miR-429
- hsa-miR-93-5p
- hsa-miR-29c-3p
- hsa-miR-519a-3p
- hsa-miR-342-3p
- hsa-miR-484
- hsa-miR-365a-3p
- hsa-miR-26b-5p
- hsa-miR-186-5p
- hsa-miR-30a-5p
- hsa-miR-296-3p
- hsa-let-7b-5p
- hsa-miR-204-5p
- hsa-miR-27a-3p
- hsa-miR-409-3p
- hsa-miR-320a-3p
- hsa-miR-29b-3p
- hsa-miR-125b-5p
- hsa-miR-92a-3p
- hsa-let-7d-5p
- hsa-miR-16-5p
- hsa-miR-100-5p
- hsa-miR-296-5p
- hsa-miR-98-5p
- hsa-miR-383-5p
- hsa-miR-221-3p
- hsa-miR-155-5p
- hsa-miR-17-5p
- hsa-miR-142-3p
- hsa-miR-99a-5p
- hsa-miR-449a
- hsa-miR-374a-5p

microRNA set: GO0051607 defense response to virus
